ZNF296 (zinc finger protein 296)
Homo sapiens, ChEA3 tissue library, fibroblast

Content: genes co-expressed with the factor in samples of this tissue

Co-expressed genes (300):
AP004290.1, ARL2BPP2, MTND6P24, HPDL, BPIFC, CMB9-14B22.1, OFD1P4Y, RP11-383J24.2, RHPN1, UTF1, ABHD12B, CTD-2375G15.1, RP11-69I13.1, MRPS6P2, NMRK2, TAS2R50, GAL, RP11-468H14.1, RP11-379K17.9, SEPHS1P7, HHLA1, PGAM4P1, CALB1, RP11-190A12.7, CTB-180A7.8,
PTPN6, PZP2P, AC007387.2, MAD2L2, RPL39L, ZSCAN10, ANP32CP, IFNA1, NMU, ZIC3, TSTD1, RPL9P16, CARMIL2, FXYD7, KRT8P50, TERF1, TTLL12, CKB, SPAM1, AC005488.11, PRDM14, OFD1P7Y, RNF44, NHSL3, RP11-444B24.2,
RP4-635A23.4, CCDC172, FRAT2, EPCAM, HMGA1, AC007325.2, C13orf42, KDF1, RP11-156J23.1, LRRK1, RP11-732A19.1, LRRC61, TENT5B, UBL5P2, SCGB3A2, RP1-232L24.2, GPR27, CAMKV, SYT6, PRKCG, TNNI3, ECEL1P1, CRABP1, PRR36, WNK2,
PPP1R1A, CBLC, HNRNPA1, MRPL12, CNMD, RBM38, FOXD3, LSR, FGF19, TCF3, PIM2, TPTEP1, CARD11, RAC3, ISYNA1, ETV4, MCRIP2P1, CA4, SBK1, TJP3, RP11-18M17.1, RP11-57A24.2, ARHGEF16, SCG3, TUBBP5,
ZNF300P1, HMGB3P8, PDZD4, KIF26A, RP11-556O9.4, RP11-680E19.2, PALM3, BCL2L12, CTD-2537I9.19, HNRNPM, DBNDD1, MFNG, SOX2, CBX2, KCNQ2, GRIK5, CRIPTO, SLC25A39, YBX2, TNFRSF8, RCC2, NPM3, C2CD4C, SMIM10L2A, RBPMS2,
MYCN, RP11-83M16.4, FBXO2, TCF15, TRAP1, PLAAT5, RP11-3B7.7, GDF3, B4GALNT4, RPL8, VRTN, LINGO1, PTBP1, RPS17P13, CKMT1B, GH2, COL9A3, COBL, CRYGEP, PARP1, ARHGAP4, NBEAL2, TMUB1, MARCKSL1, TMEM125,
CAMSAP3, CLDN7, AP1M2, RP3-412A9.12, RPL23AP33, POLRMT, FAM220CP, CDK18, HRH3, EIF4BP1, GPC4, LOC440461, RP11-307F22.2, RCOR2, MRPS34, HIC2, SNRPA, NASP, CLDN6, RP11-488L18.3, PRSS8, RGS14, LPCAT1, ALPL, NALF2,
ZBED10P, GLDC, SMPDL3B, PTP4A1P3, CCDC184, IGSF9, RP11-356O24.1, CRYGFP, AC003682.17, GAL3ST3, RP5-966M1.6, ARHGAP45, CHST8, SPINT1, VANGL2, SGTA, CDC42BPG, JPH1, H2AZP5, BMP7, RP11-240B13.2, GABRP, RPL29, H2BC16P, IFNA13,
CKMT1A, LHFPL4, UNG, GALNT8, CBS, TRABD, CYP2S1, PELP1, DLGAP3, ANO9, PCBP1, RP11-811O14.1, CELSR1, RPL18, KL, LARGE2, NLRP7, CD24P4, CRIP3, NRARP, PHGDH, HSD11B2, HOOK1, STXBP2, RP13-672B3.2,
PRMT1, NANOGP2, RP11-366I13.3, SEPHS1, FBL, GRB7, LKAAEAR1, IGSF8, MUC3A, IGLON5, EPHX3, ILF3, CTSV, CTD-2323K18.2, AC024937.6, RP11-792A8.3, KHDRBS1, C1QBP, UGT3A2, HNRNPD, HNRNPAB, TRIM28, PLCB2, DNMT3B, SIT1,
RIT2, MCM5, ANKRD24, TMEM201, FGFR3, BTF3L4P1, SALL4, TUNAR, PHC1, F11R, LLGL2, APELA, TRAIP, SLC33A2, MAP7, CACNA2D2, ASMTL, FABP5, RPS15, MRPL37, MAT1A, TUBB2B, JPH3, KRTCAP3, GTF2IP9,
NECTIN1, TMEM52, EIF3C, H3-3A, TEDC2, GRM4, TELO2, NUP210, RBM47, VASH2, NUDT10, CDT1, FGF4, DENND1C, PPP1R35, RP11-162O12.1, LARP7, CLN8, NOC4L, ZIC2, AIF1L, IGSF9B, SNRPCP1, RPRM, CXorf58
